Organism: Homo sapiens
Source: TFLink, small- and large-scale evidence (part 4 of 4)

Targets, continued:
SLC35B2, SLC35B3, SLC35B4, SLC35C1, SLC35D1, SLC35D2, SLC35D4, SLC35E1, SLC35E2A, SLC35E2B, SLC35E3, SLC35F2, SLC35F5, SLC35F6, SLC35G1, SLC35G2, SLC35H1, SLC36A1, SLC36A4, SLC37A3, SLC38A10, SLC38A11, SLC38A12, SLC38A2, SLC38A3,
SLC38A4, SLC38A5, SLC38A6, SLC38A7, SLC38A9, SLC39A1, SLC39A11, SLC39A13, SLC39A14, SLC39A3, SLC39A4, SLC39A6, SLC39A7, SLC39A8, SLC39A9, SLC41A1, SLC41A2, SLC41A3, SLC43A1, SLC43A2, SLC43A3, SLC44A1, SLC44A2, SLC45A4, SLC46A1,
SLC47A1, SLC48A1, SLC49A4, SLC4A11, SLC4A1AP, SLC4A2, SLC4A7, SLC4A8, SLC50A1, SLC51A, SLC52A2, SLC52A3, SLC5A11, SLC5A6, SLC60A1, SLC60A2, SLC61A1, SLC66A2, SLC66A3, SLC67A1, SLC67A2, SLC68A1, SLC6A11, SLC6A13, SLC6A20,
SLC6A4, SLC6A6, SLC71A1, SLC71A2, SLC71A3P, SLC75A1, SLC7A1, SLC7A2, SLC7A5, SLC7A6, SLC7A6OS, SLC7A7, SLC8B1, SLC9A1, SLC9A5, SLC9A6, SLC9A7, SLC9A8, SLC9B1, SLC9D1, SLCO2A1, SLCO3A1, SLCO4A1, SLCO4C1, SLF1,
SLF2, SLFN13, SLFN5, SLIRP, SLIRP-OT1, SLIT3, SLMAP, SLTM, SLU7, SLX4, SLX4IP, SLX9, SMAD1, SMAD2, SMAD3, SMAD4, SMAD5, SMAD6, SMAD7, SMAGP, SMAP1, SMAP2, SMARCA1, SMARCA2, SMARCA4,
SMARCAD1, SMARCAL1, SMARCC1, SMARCC2, SMARCD1, SMARCD2, SMARCD3, SMARCE1, SMC1A, SMC2, SMC3, SMC4, SMC5, SMC6, SMCHD1, SMCO4, SMCR8, SMDT1, SMG1, SMG5, SMG6, SMG7, SMG8, SMG9, SMIM10,
SMIM10L1, SMIM10L2A, SMIM10L2B, SMIM12, SMIM13, SMIM14, SMIM15, SMIM19, SMIM20, SMIM24, SMIM26, SMIM29, SMIM30, SMIM7, SMIM8, SMLR1, SMN1, SMNDC1, SMOC1, SMOX, SMPD1, SMPD2, SMPD3, SMPD4, SMPDL3A,
SMS, SMTN, SMU1, SMUG1, SMURF1, SMURF2, SMYD2, SMYD4, SMYD5, SNAI1, SNAI2, SNAI3, SNAP23, SNAP29, SNAP47, SNAPC1, SNAPC2, SNAPC3, SNAPC4, SNAPC5, SNAPIN, SNCAIP, SND1, SNF8, SNIP1,
SNORC, SNRK, SNRNP200, SNRNP25, SNRNP27, SNRNP35, SNRNP40, SNRNP48, SNRNP70, SNRPA, SNRPA1, SNRPB, SNRPB2, SNRPC, SNRPD1, SNRPD2, SNRPD3, SNRPE, SNRPG, SNRPN, SNTB1, SNTB2, SNTG1, SNTG2, SNU13,
SNUPN, SNURF, SNW1, SNX1, SNX10, SNX11, SNX12, SNX13, SNX14, SNX15, SNX16, SNX18, SNX19, SNX2, SNX21, SNX24, SNX25, SNX27, SNX29, SNX3, SNX30, SNX33, SNX4, SNX5, SNX6,
SNX7, SNX8, SNX9, SOAT1, SOCS1, SOCS2, SOCS4, SOCS5, SOCS6, SOCS7, SOD1, SOD2, SON, SORBS1, SORBS2, SORBS3, SORL1, SORT1, SOS1, SOS2, SOWAHC, SOX13, SOX6, SOX7, SOX8,
SOX9, SP1, SP100, SP110, SP140L, SP2, SP3, SP4, SP5, SP6, SP8, SP9, SPA17, SPACA1, SPACA5, SPACA6, SPACA9, SPAG1, SPAG16, SPAG4, SPAG7, SPAG8, SPAG9, SPAST, SPATA1,
SPATA13, SPATA17, SPATA18, SPATA2, SPATA20, SPATA24, SPATA2L, SPATA33, SPATA4, SPATA6, SPATA6L, SPATA7, SPATC1L, SPATS2, SPC24, SPC25, SPCS1, SPCS2, SPCS3, SPDL1, SPECC1, SPEF1, SPEN, SPG11, SPG21,
SPG7, SPHK1, SPHK2, SPI1, SPICE1, SPIDR, SPIN1, SPIN2B, SPIN3, SPIN4, SPINDOC, SPINT1, SPIRE1, SPMIP4, SPMIP6, SPN, SPNS1, SPNS3, SPOCD1, SPOCK1, SPON2, SPOP, SPOPL, SPOUT1, SPPL2A,
SPPL2B, SPPL3, SPRED1, SPRED2, SPRING, SPRTN, SPRY1, SPRY2, SPRY4, SPRYD3, SPRYD4, SPRYD7, SPSB1, SPSB2, SPSB3, SPTAN1, SPTB, SPTBN1, SPTBN4, SPTLC1, SPTLC2, SPTSSA, SPTY2D1, SQLE, SQOR,
SQSTM1, SRA1, SRARP, SRBD1, SRC, SRCAP, SRCIN1, SRD5A1, SRD5A3, SREBF1, SREBF2, SREK1, SREK1IP1, SRF, SRFBP1, SRGAP1, SRGAP2, SRGAP2B, SRGAP2C, SRGAP3, SRM, SRP14, SRP19, SRP54, SRP68,
SRP72, SRP9, SRPK1, SRPK2, SRPRA, SRPRB, SRR, SRRD, SRRM1, SRRM2, SRRM3, SRRM5, SRRT, SRSF1, SRSF11, SRSF2, SRSF3, SRSF4, SRSF5, SRSF6, SRSF7, SRSF8, SRSF9, SRXN1, SS18,
SS18L1, SSB, SSBP1, SSBP3, SSBP4, SSC4D, SSH2, SSH3, SSNA1, SSR1, SSR2, SSR3, SSR4, SSRP1, SSTR5, SSU72, SSX2IP, SSX3, ST13, ST20, ST3GAL1, ST3GAL2, ST3GAL3, ST3GAL5, ST6GAL1,
ST6GALNAC2, ST7, ST7L, STAC, STAC3, STAG1, STAG2, STAM2, STAMBP, STAP2, STARD10, STARD13, STARD3, STARD3NL, STARD4, STARD5, STARD6, STARD7, STARD8, STARD9, STAT1, STAT2, STAT3, STAT5B, STAT6,
STAU1, STAU2, STC2, STEAP1, STEAP1B, STEEP1, STIL, STIM1, STIM2, STIP1, STK10, STK11, STK11IP, STK16, STK17A, STK17B, STK24, STK25, STK3, STK32A, STK32B, STK32C, STK33, STK35, STK36,
STK38, STK38L, STK4, STK40, STKLD1, STMN1, STMN3, STMP1, STN1, STOM, STOML1, STOML2, STON2, STOX1, STPG1, STPG2, STRADA, STRADB, STRAP, STRBP, STRIP1, STRIP2, STRN, STT3A, STT3B,
STUB1, STX10, STX11, STX12, STX16, STX16-NPEPL1, STX17, STX18, STX3, STX4, STX6, STX7, STX8, STXBP1, STXBP2, STXBP3, STXBP4, STXBP5, STXBP5L, STYX, STYXL1, SUB1, SUCLA2, SUCLG2, SUCO,
SUDS3, SUFU, SUGCT, SUGP1, SUGP2, SUGT1, SULF1, SULF2, SULT1A1, SULT1A2, SULT6B1, SUMF1, SUMF2, SUMO1, SUMO2, SUN1, SUN2, SUOX, SUPT16H, SUPT20H, SUPT3H, SUPT4H1, SUPT5H, SUPT6H, SUPT7L,
SUPV3L1, SURF1, SURF2, SURF4, SUSD1, SUSD2, SUSD3, SUSD5, SUSD6, SUV39H1, SUV39H2, SUZ12, SV2A, SVBP, SVIL, SVIP, SVOP, SWAP70, SWI5, SWSAP1, SWT1, SYAP1, SYCE1L, SYCE3, SYCP2,
SYDE1, SYDE2, SYF2, SYMPK, SYN1, SYN3, SYNCRIP, SYNDIG1L, SYNE1, SYNGAP1, SYNGR2, SYNGR3, SYNGR4, SYNJ1, SYNJ2, SYNJ2BP, SYNJ2BP-COX16, SYNM, SYNPO2, SYNRG, SYP, SYPL1, SYS1, SYS1-DBNDD2, SYT1,
SYT11, SYT13, SYT14, SYT15, SYT17, SYT4, SYT5, SYT7, SYT8, SYT9, SYTL1, SYVN1, SZRD1, SZT2, TAB1, TAB2, TAB3, TACC1, TACC2, TACC3, TACO1, TADA1, TADA2B, TADA3, TAF1,
TAF10, TAF11, TAF12, TAF13, TAF15, TAF1A, TAF1B, TAF1C, TAF1D, TAF2, TAF3, TAF4, TAF5L, TAF6, TAF6L, TAF7, TAF8, TAF9, TAF9B, TAFA2, TAFA4, TAFAZZIN, TAGLN2, TALDO1, TAMALIN,
TAMM41, TANC1, TANGO2, TANGO6, TANK, TAOK1, TAOK2, TAOK3, TAP1, TAP2, TAPBP, TAPBPL, TAPT1, TARBP1, TARBP2, TARDBP, TARS1, TARS2, TARS3, TAS1R1, TAS2R14, TAS2R19, TASOR, TASOR2, TASP1,
TATDN1, TATDN2, TATDN3, TAX1BP1, TAX1BP3, TBC1D1, TBC1D10B, TBC1D10C, TBC1D12, TBC1D13, TBC1D14, TBC1D15, TBC1D16, TBC1D17, TBC1D19, TBC1D2, TBC1D20, TBC1D22A, TBC1D22B, TBC1D23, TBC1D24, TBC1D25, TBC1D2B, TBC1D30, TBC1D31,
TBC1D4, TBC1D7, TBC1D8, TBC1D9, TBC1D9B, TBCB, TBCC, TBCCD1, TBCD, TBCE, TBCEL, TBCK, TBK1, TBKBP1, TBL1X, TBL1XR1, TBL1Y, TBL2, TBL3, TBP, TBPL1, TBR1, TBX18, TBX2, TBX21,
TBX3, TBX6, TBXAS1, TCAF1, TCAF2C, TCAIM, TCEA1, TCEA2, TCEA3, TCEAL1, TCEAL8, TCEANC, TCEANC2, TCERG1, TCF12, TCF19, TCF24, TCF25, TCF3, TCF4, TCF7, TCHP, TCIM, TCIRG1, TCOF1,
TCP1, TCP11, TCP11L1, TCP11L2, TCTA, TCTN1, TCTN2, TDG, TDP1, TDP2, TDRD10, TDRD3, TDRD6, TDRD7, TDRKH, TDRP, TEAD1, TEAD2, TEAD3, TEAD4, TEC, TECPR1, TECPR2, TEDC1, TEDC2,
TEF, TEFM, TEKT1, TELO2, TEN1, TENT2, TENT4A, TENT4B, TENT5A, TENT5B, TENT5C, TEP1, TEPSIN, TERF1, TERF2, TERF2IP, TERT, TES, TESC, TESK1, TESK2, TESMIN, TESPA1, TET1, TET2,
TET3, TEX10, TEX12, TEX14, TEX19, TEX2, TEX22, TEX261, TEX264, TEX38, TEX9, TF, TFAM, TFAP4, TFB1M, TFB2M, TFCP2, TFDP1, TFDP2, TFE3, TFEB, TFF3, TFG, TFIP11, TFPI,
TFPT, TFR2, TFRC, TGDS, TGFA, TGFB1, TGFB1I1, TGFB2, TGFBI, TGFBR2, TGFBR3, TGFBR3L, TGFBRAP1, TGIF1, TGIF2, TGIF2-RAB5IF, TGM2, TGOLN2, TGS1, THADA, THAP1, THAP10, THAP11, THAP12, THAP2,
THAP3, THAP4, THAP5, THAP6, THAP7, THAP8, THAP9, THBS1, THBS3, THBS4, THEM4, THEM6, THEMIS2, THG1L, THNSL1, THOC1, THOC2, THOC3, THOC5, THOC6, THOC7, THOP1, THPO, THRAP3, THRB,
THSD1, THSD4, THTPA, THUMPD1, THUMPD2, THUMPD3, THYN1, TIA1, TIAL1, TICAM1, TICAM2, TIFA, TIGAR, TIGD1, TIGD2, TIGD4, TIGD5, TIGD6, TIGD7, TIGIT, TIMCC, TIMELESS, TIMM10, TIMM10B, TIMM13,
TIMM17A, TIMM17B, TIMM21, TIMM22, TIMM23, TIMM23B, TIMM29, TIMM44, TIMM50, TIMM8A, TIMM8B, TIMM9, TIMMDC1, TIMP1, TIMP3, TINAGL1, TINCR, TINF2, TIPARP, TIPE1, TIPE3, TIPIN, TIPRL, TIRAP, TJAP1,
TJP1, TJP2, TJP3, TK1, TK2, TKFC, TKT, TKTL2, TLCD1, TLCD2, TLCD3B, TLCD5, TLDC2, TLE1, TLE3, TLE4, TLE5, TLE6, TLK2, TLL2, TLN1, TLN2, TLNRD1, TLR1, TLR6,
TLR9, TLX2, TM2D1, TM2D2, TM2D3, TM4SF1, TM6SF1, TM6SF2, TM7SF2, TM7SF3, TM9SF1, TM9SF2, TM9SF3, TM9SF4, TMA16, TMA7, TMBIM1, TMBIM4, TMBIM6, TMC4, TMC5, TMC6, TMC7, TMC8, TMCC1,
TMCC2, TMCO1, TMCO4, TMCO6, TMED10, TMED2, TMED3, TMED5, TMED7, TMED8, TMED9, TMEFF1, TMEM101, TMEM102, TMEM105, TMEM106A, TMEM106B, TMEM11, TMEM115, TMEM116, TMEM117, TMEM120A, TMEM121, TMEM121B, TMEM123,
TMEM126A, TMEM126B, TMEM127, TMEM128, TMEM129, TMEM131, TMEM132A, TMEM134, TMEM138, TMEM141, TMEM143, TMEM144, TMEM145, TMEM147, TMEM14A, TMEM14B, TMEM14C, TMEM150A, TMEM160, TMEM161A, TMEM161B, TMEM164, TMEM165, TMEM167A, TMEM167B,
TMEM168, TMEM169, TMEM170A, TMEM170B, TMEM175, TMEM177, TMEM179, TMEM179B, TMEM18, TMEM181, TMEM182, TMEM184A, TMEM184C, TMEM185A, TMEM185B, TMEM186, TMEM187, TMEM191B, TMEM191C, TMEM198, TMEM200A, TMEM200B, TMEM201, TMEM203, TMEM205,
TMEM208, TMEM209, TMEM212, TMEM214, TMEM216, TMEM217, TMEM218, TMEM219, TMEM220, TMEM222, TMEM223, TMEM225B, TMEM230, TMEM231, TMEM232, TMEM234, TMEM235, TMEM237, TMEM242, TMEM243, TMEM245, TMEM248, TMEM25, TMEM250, TMEM254,
TMEM255B, TMEM256, TMEM256-PLSCR3, TMEM258, TMEM259, TMEM260, TMEM263, TMEM266, TMEM267, TMEM268, TMEM272, TMEM33, TMEM35B, TMEM37, TMEM38A, TMEM39A, TMEM39B, TMEM41A, TMEM41B, TMEM43, TMEM44, TMEM45A, TMEM45B, TMEM50A, TMEM50B,
TMEM51, TMEM53, TMEM59, TMEM59L, TMEM60, TMEM62, TMEM63A, TMEM63B, TMEM64, TMEM67, TMEM68, TMEM69, TMEM70, TMEM74, TMEM79, TMEM82, TMEM86A, TMEM87A, TMEM87B, TMEM91, TMEM94, TMEM97, TMEM9B, TMF1, TMIGD2,
TMLHE, TMOD1, TMOD2, TMPO, TMSB10, TMSB15A, TMSB15B, TMT1B, TMTC1, TMTC2, TMTC3, TMTC4, TMUB1, TMUB2, TMX1, TMX2, TMX3, TMX4, TNFAIP1, TNFAIP8, TNFRSF10B, TNFRSF10C, TNFRSF10D, TNFRSF11A, TNFRSF11B,
TNFRSF12A, TNFRSF13C, TNFRSF14, TNFRSF19, TNFRSF1A, TNFRSF21, TNFSF12, TNFSF13, TNFSF4, TNFSF9, TNIP1, TNIP2, TNK1, TNK2, TNKS, TNKS2, TNNC2, TNNI3, TNNI3K, TNNT1, TNPO1, TNPO2, TNPO3, TNRC18, TNRC6A,
TNRC6B, TNRC6C, TNS1, TNS2, TOB1, TOB2, TOE1, TOGARAM1, TOLLIP, TOM1, TOM1L2, TOMM20, TOMM20L, TOMM22, TOMM40, TOMM40L, TOMM5, TOMM6, TOMM7, TONSL, TOP1, TOP1MT, TOP2B, TOP3A, TOP3B,
TOP6BL, TOPBP1, TOPORS, TOR1A, TOR1AIP1, TOR1AIP2, TOR1B, TOR2A, TOR3A, TOR4A, TOX3, TOX4, TP53, TP53BP1, TP53I13, TP53I3, TP53INP1, TP53INP2, TP53RK, TP53TG5, TPCN1, TPCN2, TPD52, TPD52L1, TPD52L2,
TPD52L3, TPGS1, TPGS2, TPH2, TPK1, TPM1, TPM2, TPM3, TPM4, TPMT, TPP1, TPP2, TPPP, TPR, TPRA1, TPRG1, TPRG1L, TPRKB, TPRN, TPSG1, TPST1, TPST2, TPT1, TPX2, TRA2A,
TRA2B, TRABD2A, TRABD2B, TRADD, TRAF1, TRAF2, TRAF3IP2, TRAF4, TRAF5, TRAF6, TRAF7, TRAFD1, TRAIP, TRAK1, TRAK2, TRAM1, TRAM1L1, TRAM2, TRAP1, TRAPPC1, TRAPPC10, TRAPPC11, TRAPPC12, TRAPPC13, TRAPPC14,
TRAPPC2, TRAPPC2B, TRAPPC2L, TRAPPC3, TRAPPC4, TRAPPC5, TRAPPC6B, TRAPPC8, TRAPPC9, TRAV8-7, TRAV9-2, TRBV7-4, TRBV7-6, TRDMT1, TREM1, TREX1, TREX2, TRGV1, TRIAP1, TRIB1, TRIB2, TRIB3, TRIM11, TRIM13, TRIM14,
TRIM15, TRIM16, TRIM16L, TRIM17, TRIM23, TRIM24, TRIM25, TRIM26, TRIM27, TRIM28, TRIM3, TRIM32, TRIM33, TRIM35, TRIM36, TRIM37, TRIM38, TRIM39, TRIM4, TRIM41, TRIM44, TRIM45, TRIM46, TRIM47, TRIM50,
TRIM52, TRIM56, TRIM59, TRIM60, TRIM61, TRIM62, TRIM65, TRIM67, TRIM74, TRIM9, TRIML2, TRIO, TRIOBP, TRIP10, TRIP11, TRIP12, TRIP13, TRIP4, TRIQK, TRIR, TRIT1, TRMO, TRMT1, TRMT10A, TRMT10B,
TRMT10C, TRMT11, TRMT112, TRMT13, TRMT1L, TRMT2A, TRMT2B, TRMT44, TRMT5, TRMT6, TRMT61A, TRMT61B, TRMT9B, TRMU, TRNAU1AP, TRNP1, TRNT1, TRO, TROAP, TRPC1, TRPC3, TRPC4AP, TRPC7, TRPM2, TRPM3,
TRPM4, TRPT1, TRPV2, TRPV3, TRUB1, TRUB2, TSACC, TSC1, TSC2, TSC22D1, TSC22D2, TSC22D4, TSEN15, TSEN2, TSEN34, TSEN54, TSFM, TSG101, TSGA10, TSHR, TSHZ1, TSKU, TSLIG1, TSLIG2, TSLIG3A,
TSLIG3B, TSLIG3C, TSN, TSNARE1, TSNAX, TSNAX-DISC1, TSNAXIP1, TSPAN10, TSPAN13, TSPAN14, TSPAN17, TSPAN19, TSPAN3, TSPAN32, TSPAN33, TSPAN4, TSPAN6, TSPAN7, TSPAN9, TSPEAR, TSPOAP1, TSPYL2, TSR1, TSR2, TSR3,
TSSC4, TSSK3, TSSK6, TST, TSTD2, TSTD3P, TTBK1, TTC1, TTC12, TTC13, TTC14, TTC16, TTC17, TTC19, TTC21A, TTC21B, TTC23, TTC23L, TTC27, TTC28, TTC29, TTC31, TTC33, TTC38, TTC39A,
TTC39B, TTC39C, TTC4, TTC6, TTC7A, TTC7B, TTC8, TTC9B, TTC9C, TTF1, TTF2, TTI1, TTI2, TTK, TTL, TTLL1, TTLL11, TTLL12, TTLL13, TTLL4, TTLL5, TTLL7, TTLL9, TTPAL, TTR,
TTYH1, TUBA1B, TUBA1C, TUBA4A, TUBB, TUBB2A, TUBB2B, TUBB3, TUBB4B, TUBE1, TUBG1, TUBG2, TUBGCP2, TUBGCP3, TUBGCP4, TUBGCP5, TUBGCP6, TUFM, TULP3, TULP4, TUSC2, TUT1, TUT4, TUT7, TVP23B,
TVP23C, TWF1, TWF2, TWNK, TWSG1, TXLNA, TXLNG, TXN, TXN2, TXNDC11, TXNDC12, TXNDC15, TXNDC16, TXNDC17, TXNDC5, TXNDC9, TXNIP, TXNL1, TXNL4A, TXNL4B, TXNRD1, TXNRD2, TXNRD3, TYK2, TYMS,
TYRO3, TYSND1, TYW1, TYW1B, TYW2, TYW3, TYW5, TZMP1, U2AF1, U2AF1L4, U2AF2, U2SURP, UACA, UBA1, UBA2, UBA3, UBA5, UBA52, UBA6, UBA7, UBAC1, UBAC2, UBALD1, UBALD2, UBAP1,
UBAP2, UBAP2L, UBB, UBC, UBE2A, UBE2B, UBE2D1, UBE2D2, UBE2D3, UBE2D4, UBE2E1, UBE2E3, UBE2F, UBE2F-SCLY, UBE2G1, UBE2G2, UBE2H, UBE2I, UBE2J1, UBE2J2, UBE2K, UBE2L3, UBE2L5, UBE2L6, UBE2M,
UBE2N, UBE2O, UBE2Q1, UBE2Q2, UBE2Q2P16, UBE2R2, UBE2T, UBE2V1, UBE2V2, UBE2W, UBE2Z, UBE3A, UBE3B, UBE3C, UBE3D, UBE4A, UBE4B, UBFD1, UBIAD1, UBL3, UBL4A, UBL5, UBL7, UBN1, UBN2,
UBOX5, UBP1, UBQLN1, UBQLN4, UBR1, UBR2, UBR4, UBR5, UBR7, UBTD1, UBTF, UBXN1, UBXN10, UBXN11, UBXN2A, UBXN2B, UBXN4, UBXN6, UBXN7, UBXN8, UCHL3, UCHL5, UCK1, UCK2, UCKL1,
UCN2, UCP1, UCP2, UEVLD, UFC1, UFD1, UFL1, UFM1, UFSP2, UGCG, UGDH, UGGT1, UGGT2, UGP2, UHMK1, UHRF1, UHRF2, UIMC1, ULBP1, ULBP3, ULK3, ULK4, UMAD1, UMPS, UNC119,
UNC119B, UNC13A, UNC13B, UNC13D, UNC45A, UNC50, UNC5B, UNC79, UNC80, UNC93B1, UNK, UNKL, UPF1, UPF2, UPF3A, UPK3BL1, UPP1, UPP2, UPRT, UQCC1, UQCC3, UQCC4, UQCC5, UQCC6, UQCR10,
UQCR11, UQCRC1, UQCRC2, UQCRH, UQCRQ, URB1, URB2, URGCP, URI1, URM1, UROD, UROS, USB1, USE1, USF1, USF2, USF3, USH1G, USHBP1, USO1, USP1, USP10, USP11, USP12, USP13,
USP14, USP15, USP16, USP19, USP2, USP20, USP21, USP22, USP24, USP25, USP27X, USP28, USP29, USP3, USP30, USP31, USP32, USP33, USP34, USP35, USP36, USP37, USP38, USP39, USP4,
USP40, USP42, USP43, USP45, USP47, USP48, USP5, USP53, USP6NL, USP7, USP8, USP9X, USPL1, UTP11, UTP14A, UTP15, UTP18, UTP20, UTP23, UTP25, UTP3, UTP4, UTP6, UTRN, UTS2B,
UVRAG, UVSSA, UXS1, UXT, VAC14, VAMP1, VAMP2, VAMP3, VAMP4, VAMP7, VAMP8, VANGL1, VANGL2, VAPA, VAPB, VARS1, VARS2, VASH1, VASN, VASP, VAT1, VAV2, VBP1, VCF1, VCF2,
VCL, VCP, VCPIP1, VCPKMT, VDAC1, VDAC2, VDAC3, VDR, VEGFA, VEGFB, VEGFC, VEPH1, VEZF1, VEZT, VGF, VGLL4, VHL, VIPAS39, VIPR1, VIRMA, VKORC1, VKORC1L1, VLDLR, VMA12, VMA21,
VMA22, VMAC, VMP1, VNN3P, VOPP1, VPS11, VPS13A, VPS13B, VPS13C, VPS13D, VPS16, VPS18, VPS25, VPS26A, VPS26C, VPS28, VPS29, VPS33A, VPS33B, VPS35L, VPS36, VPS37A, VPS37B, VPS37C, VPS37D,
VPS39, VPS41, VPS45, VPS4A, VPS4B, VPS50, VPS51, VPS52, VPS53, VPS54, VPS72, VPS8, VPS9D1, VRK1, VRK2, VRK3, VRTN, VSIG10, VSIG8, VSIR, VSNL1, VSTM2A, VSTM5, VTA1, VTI1A,
VTI1B, VWA1, VWA5A, VWA7, VWA8, VWC2L, VWCE, VXN, WAC, WAPL, WARS1, WAS, WASF1, WASF2, WASF3, WASHC2A, WASHC2C, WASHC3, WASHC4, WASHC5, WASL, WBP1, WBP11, WBP1L, WBP2,
WBP4, WDCP, WDFY1, WDFY2, WDFY3, WDHD1, WDPCP, WDR1, WDR11, WDR12, WDR17, WDR18, WDR19, WDR20, WDR24, WDR25, WDR26, WDR27, WDR3, WDR31, WDR33, WDR35, WDR36, WDR37, WDR38,
WDR4, WDR41, WDR43, WDR44, WDR45, WDR45B, WDR46, WDR47, WDR48, WDR5, WDR53, WDR54, WDR55, WDR59, WDR5B, WDR6, WDR62, WDR7, WDR70, WDR72, WDR73, WDR74, WDR75, WDR76, WDR81,
WDR82, WDR83, WDR83OS, WDR86, WDR87, WDR89, WDR90, WDR91, WDR93, WDSUB1, WDTC1, WEE1, WFDC2, WFDC3, WFS1, WHAMM, WHR1, WHRN, WIPF2, WIPI2, WIZ, WNK1, WNK4, WNT10A, WNT2B,
WNT6, WNT7A, WRAP53, WRAP73, WRN, WRNIP1, WSB1, WSB2, WSCD1, WSCD2, WTAP, WTIP, WWC1, WWC2, WWC3, WWOX, WWP1, WWP2, WWTR1, XAB2, XBP1, XIAP, XK, XKR6, XKR9,
XPA, XPC, XPNPEP3, XPO1, XPO4, XPO5, XPO6, XPO7, XPOT, XPR1, XRCC1, XRCC2, XRCC4, XRCC5, XRCC6, XRN1, XRN2, XRRA1, XTBD1, XXYLT1, XYLB, YAE1, YAF2, YAP1, YARS1,
YBEY, YBX1, YBX3, YDJC, YEATS2, YES1, YIF1A, YIF1B, YIPF1, YIPF2, YIPF3, YIPF4, YIPF5, YIPF6, YIPF7, YJU2, YJU2B, YKT6, YLPM1, YME1L1, YOD1, YPEL1, YPEL2, YPEL3, YPEL5,
YRDC, YTHDC1, YTHDC2, YTHDF1, YTHDF2, YTHDF3, YWHAB, YWHAE, YWHAG, YWHAH, YWHAQ, YWHAZ, YY1, YY1AP1, ZAP70, ZAR1L, ZBBX, ZBED1, ZBED11, ZBED4, ZBED5, ZBED6, ZBED8, ZBED8L, ZBTB1,
ZBTB10, ZBTB11, ZBTB14, ZBTB17, ZBTB18, ZBTB20, ZBTB21, ZBTB24, ZBTB25, ZBTB26, ZBTB33, ZBTB34, ZBTB35, ZBTB37, ZBTB38, ZBTB39, ZBTB4, ZBTB40, ZBTB41, ZBTB42, ZBTB43, ZBTB44, ZBTB45, ZBTB46, ZBTB48,
ZBTB49, ZBTB5, ZBTB6, ZBTB7A, ZBTB8B, ZBTB9, ZC2HC1A, ZC2HC1C, ZC3H10, ZC3H11A, ZC3H12A, ZC3H12C, ZC3H13, ZC3H14, ZC3H15, ZC3H18, ZC3H3, ZC3H4, ZC3H6, ZC3H7A, ZC3H7B, ZC3HAV1, ZC3HC1, ZC4H2, ZCCHC10,
ZCCHC14, ZCCHC17, ZCCHC18, ZCCHC2, ZCCHC4, ZCCHC7, ZCCHC8, ZCCHC9, ZCRB1, ZCWPW1, ZCWPW2, ZDHHC1, ZDHHC12, ZDHHC13, ZDHHC14, ZDHHC16, ZDHHC17, ZDHHC19, ZDHHC2, ZDHHC20, ZDHHC21, ZDHHC24, ZDHHC3, ZDHHC4, ZDHHC5,
ZDHHC6, ZDHHC7, ZDHHC8, ZEB1, ZEB2, ZER1, ZFAND1, ZFAND2A, ZFAND2B, ZFAND3, ZFAND4, ZFAND5, ZFAND6, ZFAT, ZFC3H1, ZFHX2, ZFHX3, ZFHX4, ZFP1, ZFP14, ZFP2, ZFP28, ZFP30, ZFP36, ZFP36L1,
ZFP36L2, ZFP37, ZFP41, ZFP62, ZFP64, ZFP69, ZFP69B, ZFP82, ZFP90, ZFP91, ZFP91-CNTF, ZFPL1, ZFPM1, ZFPM2, ZFR, ZFR2, ZFTRAF1, ZFX, ZFY, ZFYVE1, ZFYVE16, ZFYVE19, ZFYVE26, ZFYVE27, ZFYVE28,
ZFYVE9, ZG16B, ZGPAT, ZGRF1, ZHX1, ZHX1-C8orf76, ZHX3, ZIK1, ZIM2, ZKSCAN1, ZKSCAN2, ZKSCAN3, ZKSCAN4, ZKSCAN5, ZKSCAN7, ZKSCAN8, ZMAT1, ZMAT2, ZMAT3, ZMAT5, ZMPSTE24, ZMYM2, ZMYM4, ZMYM5, ZMYM6,
ZMYND12, ZMYND19, ZNF10, ZNF101, ZNF106, ZNF107, ZNF112, ZNF117, ZNF12, ZNF121, ZNF132, ZNF133, ZNF134, ZNF135, ZNF136, ZNF138, ZNF14, ZNF140, ZNF142, ZNF143, ZNF146, ZNF148, ZNF155, ZNF16, ZNF160,
ZNF165, ZNF169, ZNF17, ZNF174, ZNF175, ZNF18, ZNF180, ZNF181, ZNF182, ZNF184, ZNF185, ZNF189, ZNF19, ZNF195, ZNF197, ZNF2, ZNF20, ZNF200, ZNF202, ZNF205, ZNF208, ZNF211, ZNF212, ZNF213, ZNF214,
ZNF217, ZNF219, ZNF221, ZNF222, ZNF223, ZNF224, ZNF225, ZNF226, ZNF227, ZNF229, ZNF23, ZNF230, ZNF232, ZNF233, ZNF234, ZNF235, ZNF236, ZNF239, ZNF24, ZNF248, ZNF25, ZNF250, ZNF251, ZNF254, ZNF256,
ZNF26, ZNF260, ZNF263, ZNF264, ZNF266, ZNF267, ZNF268, ZNF273, ZNF274, ZNF275, ZNF276, ZNF277, ZNF28, ZNF280B, ZNF280C, ZNF280D, ZNF281, ZNF282, ZNF283, ZNF284, ZNF285, ZNF286A, ZNF286B, ZNF292, ZNF296,
ZNF3, ZNF30, ZNF300, ZNF304, ZNF316, ZNF317, ZNF318, ZNF319, ZNF32, ZNF320, ZNF321P, ZNF322, ZNF324, ZNF324B, ZNF326, ZNF329, ZNF331, ZNF333, ZNF334, ZNF335, ZNF337, ZNF33A, ZNF33B, ZNF34, ZNF341,
ZNF343, ZNF345, ZNF347, ZNF350, ZNF354A, ZNF354B, ZNF358, ZNF362, ZNF365, ZNF367, ZNF37A, ZNF382, ZNF383, ZNF384, ZNF385A, ZNF385C, ZNF391, ZNF394, ZNF395, ZNF396, ZNF397, ZNF398, ZNF404, ZNF407, ZNF408,
ZNF41, ZNF410, ZNF414, ZNF416, ZNF417, ZNF418, ZNF419, ZNF420, ZNF425, ZNF426, ZNF428, ZNF429, ZNF43, ZNF430, ZNF431, ZNF432, ZNF433, ZNF436, ZNF438, ZNF439, ZNF44, ZNF442, ZNF443, ZNF444, ZNF445,
ZNF446, ZNF449, ZNF45, ZNF451, ZNF460, ZNF461, ZNF468, ZNF470, ZNF473, ZNF48, ZNF480, ZNF483, ZNF484, ZNF485, ZNF486, ZNF487, ZNF490, ZNF491, ZNF492, ZNF493, ZNF496, ZNF497, ZNF500, ZNF501, ZNF502,
ZNF503, ZNF507, ZNF510, ZNF511, ZNF511-PRAP1, ZNF512, ZNF513, ZNF514, ZNF516, ZNF517, ZNF518A, ZNF518B, ZNF519, ZNF521, ZNF524, ZNF526, ZNF527, ZNF528, ZNF529, ZNF530, ZNF534, ZNF536, ZNF540, ZNF543, ZNF544,
ZNF546, ZNF547, ZNF548, ZNF549, ZNF550, ZNF551, ZNF552, ZNF554, ZNF555, ZNF557, ZNF558, ZNF560, ZNF561, ZNF562, ZNF563, ZNF564, ZNF565, ZNF566, ZNF567, ZNF568, ZNF569, ZNF57, ZNF570, ZNF571, ZNF572,
ZNF573, ZNF574, ZNF575, ZNF576, ZNF579, ZNF580, ZNF581, ZNF582, ZNF583, ZNF584, ZNF585A, ZNF585B, ZNF587, ZNF587B, ZNF589, ZNF593, ZNF594, ZNF596, ZNF597, ZNF598, ZNF599, ZNF600, ZNF605, ZNF606, ZNF607,
ZNF608, ZNF609, ZNF610, ZNF611, ZNF613, ZNF614, ZNF615, ZNF616, ZNF619, ZNF620, ZNF621, ZNF622, ZNF623, ZNF624, ZNF625, ZNF625-ZNF20, ZNF626, ZNF627, ZNF628, ZNF629, ZNF630, ZNF638, ZNF639, ZNF641, ZNF644,
ZNF646, ZNF649, ZNF653, ZNF654, ZNF655, ZNF658, ZNF66, ZNF660, ZNF664, ZNF668, ZNF669, ZNF670, ZNF670-ZNF695, ZNF672, ZNF674, ZNF675, ZNF678, ZNF680, ZNF682, ZNF684, ZNF687, ZNF689, ZNF69, ZNF691, ZNF692,
ZNF695, ZNF696, ZNF697, ZNF699, ZNF7, ZNF70, ZNF700, ZNF701, ZNF703, ZNF704, ZNF706, ZNF707, ZNF708, ZNF709, ZNF71, ZNF710, ZNF711, ZNF717, ZNF721, ZNF724, ZNF727, ZNF728, ZNF729, ZNF730, ZNF737,
ZNF74, ZNF740, ZNF746, ZNF747, ZNF749, ZNF75D, ZNF76, ZNF761, ZNF764, ZNF765, ZNF766, ZNF768, ZNF77, ZNF770, ZNF771, ZNF772, ZNF773, ZNF774, ZNF775, ZNF776, ZNF778, ZNF780A, ZNF780B, ZNF781, ZNF782,
ZNF783, ZNF784, ZNF786, ZNF787, ZNF788P, ZNF789, ZNF79, ZNF790, ZNF791, ZNF792, ZNF799, ZNF8, ZNF800, ZNF805, ZNF808, ZNF81, ZNF813, ZNF814, ZNF816, ZNF821, ZNF823, ZNF827, ZNF829, ZNF83, ZNF830,
ZNF836, ZNF839, ZNF84, ZNF841, ZNF845, ZNF846, ZNF85, ZNF850, ZNF852, ZNF853, ZNF860, ZNF862, ZNF875, ZNF879, ZNF888, ZNF891, ZNF91, ZNF92, ZNF98, ZNFX1, ZNG1A, ZNG1B, ZNG1C, ZNG1E, ZNHIT1,
ZNHIT2, ZNHIT3, ZNHIT6, ZNRD2, ZNRF2, ZNRF3, ZP1, ZPR1, ZRANB2, ZRANB3, ZRSR2, ZSCAN10, ZSCAN12, ZSCAN16, ZSCAN18, ZSCAN2, ZSCAN20, ZSCAN21, ZSCAN22, ZSCAN23, ZSCAN25, ZSCAN26, ZSCAN29, ZSCAN30, ZSCAN31,
ZSCAN32, ZSCAN5A, ZSCAN9, ZSWIM1, ZSWIM2, ZSWIM3, ZSWIM4, ZSWIM6, ZSWIM7, ZSWIM8, ZSWIM9, ZUP1, ZW10, ZWILCH, ZWINT, ZXDC, ZYG11A, ZYG11B, ZYX, ZZEF1, ZZZ3

Transcription factor: GABPB1 (GA binding protein transcription factor subunit beta 1)
